Organism: Homo sapiens
Source: miEAA, NPInter mature

microRNAs (18):
- hsa-miR-3129-5p
- hsa-miR-330-3p
- hsa-miR-378c
- hsa-miR-378f
- hsa-miR-378a-5p
- hsa-miR-378h
- hsa-miR-378d
- hsa-miR-199a-5p
- hsa-miR-378i
- hsa-miR-422a
- hsa-miR-346
- hsa-miR-199b-5p
- hsa-miR-369-3p
- hsa-miR-378b
- hsa-miR-370-3p
- hsa-miR-1251-5p
- hsa-miR-302a-3p
- hsa-miR-378e

microRNA set: RP11-214L19.1
